congenital disorder of glycosylation type IId
Xenopus tropicalis, Alliance of Genome Resources disease annotations

A congenital disorder of glycosylation type II that has material basis in an autosomal recessive mutation of the B4GALT1 gene on chromosome 9p21.1.

Identifier: DOID:0070256
Synonyms: B4GALT1-CONGENITAL DISORDER OF GLYCOSYLATION; B4GALT1-RELATED CONDITION; CDG2D; CDG IID; CDGIID; congenital disorder of glycosylation type 2D
Parent terms: is a congenital disorder of glycosylation type II; is a autosomal recessive disease
Evidence codes: IEA electronic annotation

Associated genes (2):
- b4galt1.2 (UDP-Gal:betaGlcNAc beta 1,4- galactosyltransferase, polypeptide 1, gene 2): implicated via orthology, IEA based on B4GALT1 (Hsa)
- b4galt1 (UDP-Gal:betaGlcNAc beta 1,4- galactosyltransferase, polypeptide 1, gene 1): implicated via orthology, IEA based on B4GALT1 (Hsa)
